# ZNF133 (zinc finger protein 133)

Organism: Homo sapiens
Source: TFLink, small- and large-scale evidence

Targets (187):
EXTL3, SLC16A1, EEFSEC, RBMS3, QKI, NGLY1, G0S2, BCL2L11, SH2D5, TYK2, ZNF423, PTP4A2, TSHZ2, DDX52, TXLNB, SEC16B, GBA1, LCA5, SBF2, DALRD3, IL6R, MLST8, KRT8, CBFA2T3, RNF150,
NOVA1, JAGN1, TCF12, SLC30A6, RTN4R, KRT18, RHOQ, SRP54, EXD3, ZNF3, SIKE1, PHYHIP, IFFO2, NUP35, HUNK, NPAS3, SPATS2L, IQCH, TRIM16L, KLHDC9, RBBP5, SLC12A4, SFXN1, TM2D3, TBC1D12,
CTNNBL1, N4BP2L2, MRPL1, LARP1, FAM168A, OTUD4, PPARG, FGD5, ALG5, ZNF566, LMTK1, KCNQ4, TNPO1, SMCO4, ZNF827, MACF1, PTPRM, C1R, KCNJ2, CYP17A1, ANKRD13C, PROCA1, DCANP1, CERKL, ACY1,
ALCAM, GABRB3, SNX5, CHD5, AKTIP, ITGA7, AGO1, AAGAB, KRT2, PCDHA2, TTC19, LIFR, PLCXD1, CFAP251, NTRK3, PPP1CC, C1orf159, RAB3C, BPHL, KIAA1958, DEMA1, TRIM55, WDR25, EFCAB7, STX17,
ASAH1, PARN, HEXD, SLC25A37, CRLS1, HNF4G, ARHGEF5, CCN1, SMG7, KIAA0513, SCIN, EML1, ZNF521, ZNF808, RGSL1, LIG1, AXL, SLC35B4, SLC22A11, ELAC2, TBPL1, ASNS, TTC3, FCHSD2, GPRC5B,
ISCA1, SPMIP5, KLHL32, PPP2R5C, DNAJB1, VPS4B, ZNF404, NLRC5, TMEM248, NRXN1, SLC2A11, DYNLT1, ZNF260, PDK3, FGL1, ITGB3BP, MX2, HLA-DMA, ADAMTS9, SYT17, ZNF132, LRRC59, TRIM16, ORMDL2, TRIM25,
MEF2C, TOP3B, CYP4X1, REV1, ATOSA, ZNF799, SEMA3B, LMF1, ADAM9, THOC1, ACAD11, POU2F2, MYO5C, OR10A5, STAT6, POLG, PRKCSH, IREB2, SERPINE1, AP1AR, TSFM, DNMT3B, SOX8, PHF20, PSMD4,
TSC1, RAB4A, ZSWIM9, MAGED2, METTL13, SUCO, EXOSC8, TM7SF3, COQ9, MYH11, VGLL4, HIF3A
